# positive regulation of apoptotic process involved in mammary gland involution

Organism: Rattus norvegicus
Source: Gene Ontology annotations
Aspect: biological process
Evidence codes: ISO sequence orthology

Any process that activates or increases the frequency, rate or extent of cell death by apoptotic process of mammary epithelial cells during mammary gland involution.

Genes annotated directly (1):
- Pml (PML nuclear body scaffold): involved in, ISO

Genes annotated directly: acts upstream of or within, ISO (4):
B4galt1, Bax, Cdkn2a, Vdr

Identifier: GO:0060058
Parent terms: is a positive regulation of apoptotic process involved in morphogenesis
Regulates: positively regulates apoptotic process involved in mammary gland involution
